Organism: Homo sapiens
Source: Enrichr library Rummagene kinases
Set type: gene sets mined from supplementary tables of open-access papers
Resource: https://rummagene.com/

Genes (22):
- IL7 (interleukin 7)
- YWHAZ (tyrosine 3-monooxygenase/tryptophan 5-monooxygenase activation protein zeta)
- CDK2 (cyclin dependent kinase 2)
- PTK2 (protein tyrosine kinase 2)
- G6PC3 (glucose-6-phosphatase catalytic subunit 3)
- TSC2 (TSC complex subunit 2)
- PPP2R1A (protein phosphatase 2 scaffold subunit Aalpha)
- MAP2K1 (mitogen-activated protein kinase kinase 1)
- COL5A2 (collagen type V alpha 2 chain)
- CSF1 (colony stimulating factor 1)
- EIF4B (eukaryotic translation initiation factor 4B)
- BCL2 (BCL2 apoptosis regulator)
- FGF9 (fibroblast growth factor 9)
- PIK3CA (phosphatidylinositol-4,5-bisphosphate 3-kinase catalytic subunit alpha)
- PDGFRB (platelet derived growth factor receptor beta)
- LAMC1 (laminin subunit gamma 1)
- HSP90B1 (heat shock protein 90 beta family member 1)
- KDR (kinase insert domain receptor)
- HSP90B2P (heat shock protein 90 beta family member 2, pseudogene)
- ITGA6 (integrin subunit alpha 6)
- GNG11 (G protein subunit gamma 11)
- RXRA (retinoid X receptor alpha)

Gene set: PMC7848376-SCT3-10-251-s003.docx-3-PI3K-AKT SIGNALING PATHWAY TARGET GENES N 209 2 AKT1
Study: PMC7848376
